# regulation of signal transduction

Organism: Rattus norvegicus
Source: Gene Ontology annotations
Aspect: biological process
Further genes annotated only to more specific terms: 3218
Evidence codes: IBA biological aspect of ancestor; IDA direct assay; IEA electronic annotation; ISO sequence orthology; ISS sequence or structural similarity; NAS non-traceable author statement

Any process that modulates the frequency, rate or extent of signal transduction.

Genes annotated directly (12):
- Afap1 (actin filament associated protein 1): involved in, IDA PMID:12114187; IBA
- Ccnk (cyclin K): involved in, ISO
- Cdc42se2 (CDC42 small effector 2): involved in, ISS; IEA; ISO
- Cdk13 (cyclin-dependent kinase 13): involved in, ISO
- Cripto (cripto, EGF-CFC family member): acts upstream of or within, ISO | involved in, ISO
- Crk (CRK proto-oncogene, adaptor protein): involved in, IEA; ISO
- Gnas (GNAS complex locus): involved in, ISO
- Khdrbs1 (KH RNA binding domain containing, signal transduction associated 1): involved in, NAS PMID:12112020
- Mgll (monoglyceride lipase): involved in, ISS; ISO
- Ncln (nicalin): involved in, IEA; IBA
- Ptpn1 (protein tyrosine phosphatase, non-receptor type 1): involved in, ISS; IEA; ISO
- Ugcg (UDP-glucose ceramide glucosyltransferase): involved in, ISS; IEA; ISO

Genes annotated directly: involved in, IBA (32):
Hspbap1 Hpcal1 Strn Igfbpl1 Kdm8 Guca1b 1700109H08Rikl Guca1a Kcnip4 Hpca Grk1 Veph1 Kcnip2 Tyw5 Grk5 Hpcal4 Dtnbp1 Lurap1l Grk4 Igfbp7 Jmjd7 Ncoa5 Ppp6r2 Ncs1 Dbndd1
Ncald Rcvrn Kazald1 Grk6 Kcnip3 Vsnl1 Kcnip1

Genes annotated directly: involved in, IEA (49):
Gpc6, Itgb1bp1, Nlgn2, Pten, Usp47, Faiml, Prkcd, Bmp7, Ppp1r2, Rpgrip1l, Usp34, Ppp1r2l1, Faf1, Hif1an, Erbb4, Gpc4, Prkcb, Htt, Igbp1b, Gpc1, Nlgn1, Gpc3, Cnksr2, Gpc5, Gpc2,
Spry1, Nlk, Faim, Spred2, Pink1, Lrguk, Rgs22, Nlgn3, Spry2, Lcmt1, Mapk8ip1, Cnksr3, Park7, Wwox, Mapk8ip2, AABR07043897.1, Spred1, Igbp1, Spry3, Cd3e, Phip, Spred3, Hic1, Spry4

Genes annotated directly: acts upstream of or within, ISO (8):
- Acvr1b (activin A receptor type 1B)
- Acvr2a (activin A receptor type 2A)
- Acvr2b (activin A receptor type 2B)
- Furin (furin (paired basic amino acid cleaving enzyme))
- Nodal (nodal growth differentiation factor)
- Runx1 (RUNX family transcription factor 1)
- Ulk4 (unc-51 like kinase 4)
- Vip (vasoactive intestinal peptide)

Identifier: GO:0009966
Parent terms: is a regulation of cell communication; is a regulation of signaling; is a regulation of response to stimulus
Regulates: regulates signal transduction
Child terms with annotated genes: regulation of cytokine-mediated signaling pathway (195); signal complex assembly (2); regulation of G protein-coupled receptor signaling pathway (183); regulation of smoothened signaling pathway (123); regulation of Toll signaling pathway (6); regulation of Notch signaling pathway (102); regulation of abscisic acid-activated signaling pathway (1); positive regulation of signal transduction (1777); negative regulation of signal transduction (1551); regulation of signaling receptor activity (38); regulation of platelet-derived growth factor receptor signaling pathway (31); adaptation of signaling pathway (23); regulation of Wnt signaling pathway (346); regulation of vascular endothelial growth factor receptor signaling pathway (34); regulation of brain-derived neurotrophic factor receptor signaling pathway (2); regulation of lipopolysaccharide-mediated signaling pathway (27); regulation of signal transduction by receptor internalization (1); regulation of fibroblast growth factor receptor signaling pathway (38); regulation of insulin-like growth factor receptor signaling pathway (26); regulation of insulin receptor signaling pathway (90); regulation of antigen receptor-mediated signaling pathway (84); regulation of neurotrophin TRK receptor signaling pathway (16); regulation of Fc receptor mediated stimulatory signaling pathway (15); regulation of growth hormone receptor signaling pathway (6); regulation of pattern recognition receptor signaling pathway (224); regulation of transmembrane receptor protein serine/threonine kinase signaling pathway (312); modulation of excitatory postsynaptic potential (73); modulation of inhibitory postsynaptic potential (17); extracellular regulation of signal transduction (1); regulation of glutamate receptor signaling pathway (17); regulation of vascular endothelial growth factor signaling pathway (37); regulation of ERBB signaling pathway (78); regulation of ephrin receptor signaling pathway (2); regulation of Fas signaling pathway (6); regulation of sphingolipid mediated signaling pathway (3); regulation of hepatocyte growth factor receptor signaling pathway (5); regulation of intracellular signal transduction (2140); regulation of glucose mediated signaling pathway (4); regulation of neuronal signal transduction (1); regulation of receptor signaling pathway via STAT (123); regulation of apolipoprotein A-I-mediated signaling pathway (2); regulation of postsynapse to nucleus signaling pathway (2); signal clustering (1); regulation of CD40 signaling pathway (6); regulation of integrin-mediated signaling pathway (19); regulation of apoptotic signaling pathway (463); regulation of semaphorin-plexin signaling pathway (7)
